Organism: Homo sapiens
Source: miEAA, miRPathDB Reactome mature

microRNAs (16):
hsa-miR-152-3p, hsa-miR-378a-3p, hsa-miR-6716-5p, hsa-miR-653-5p, hsa-miR-130a-3p, hsa-miR-301a-3p, hsa-miR-4295, hsa-miR-34c-5p, hsa-miR-4797-5p, hsa-miR-301b-3p, hsa-miR-454-3p, hsa-miR-3666, hsa-miR-449a, hsa-miR-488-3p, hsa-miR-6730-5p, hsa-miR-130b-3p

microRNA set: Membrane binding and targetting of GAG proteins
